Organism: Homo sapiens
Source: Enrichr library Rummagene signatures
Set type: gene sets mined from supplementary tables of open-access papers
Resource: https://rummagene.com/

Labelled down (122):
- ADGRF1 (adhesion G protein-coupled receptor F1)
- ADGRG1 (adhesion G protein-coupled receptor G1)
- AGR3 (anterior gradient 3, protein disulphide isomerase family member)
- AIM2 (absent in melanoma 2)
- ANXA3 (annexin A3)
- AP1S3 (adaptor related protein complex 1 subunit sigma 3)
- AREG (amphiregulin)
- ARHGDIB (Rho GDP dissociation inhibitor beta)
- ATP8B3 (ATPase phospholipid transporting 8B3)
- B3GNT5 (UDP-GlcNAc:betaGal beta-1,3-N-acetylglucosaminyltransferase 5)
- BCAT1 (branched chain amino acid transaminase 1)
- BST2 (bone marrow stromal cell antigen 2)
- CAPN8 (calpain 8)
- CAVIN2 (caveolae associated protein 2)
- CD24 (CD24 molecule)
- CDA (cytidine deaminase)
- CDH1 (cadherin 1)
- CDH3 (cadherin 3)
- CDS1 (CDP-diacylglycerol synthase 1)
- CFAP251 (cilia and flagella associated protein 251)
- CFH (complement factor H)
- CFHR1 (complement factor H related 1)
- CFHR2 (complement factor H related 2)
- CLDN3 (claudin 3)
- CLDN4 (claudin 4)
- CLDN7 (claudin 7)
- CLIC3 (CLIC family member 3)
- CRABP2 (cellular retinoic acid binding protein 2)
- CST6 (cystatin E/M)
- CYP4X1 (cytochrome P450 family 4 subfamily X member 1)
- CYSRT1 (cysteine rich tail 1)
- DDX60 (DExD/H-box helicase 60)
- DSC2 (desmocollin 2)
- EDIL3 (EGF like and discoidin domains 3)
- EDNRA (endothelin receptor type A)
- EFEMP1 (EGF-like fibulin extracellular matrix protein 1)
- EHF (ETS homologous factor)
- ENPP5 (ectonucleotide pyrophosphatase/phosphodiesterase family member 5)
- EPCAM (epithelial cell adhesion molecule)
- EPPK1 (epiplakin 1)
- ERBB3 (erb-b2 receptor tyrosine kinase 3)
- ESRP1 (epithelial splicing regulatory protein 1)
- EXPH5 (exophilin 5)
- F11R (F11 receptor)
- FAM107B (family with sequence similarity 107 member B)
- FGFBP1 (fibroblast growth factor binding protein 1)
- FOXR2 (forkhead box R2)
- GALNT6 (polypeptide N-acetylgalactosaminyltransferase 6)
- GCNT1 (glucosaminyl (N-acetyl) transferase 1)
- GLIS3 (GLIS family zinc finger 3)
- GPC6 (glypican 6)
- GPR87 (G protein-coupled receptor 87)
- GPX3 (glutathione peroxidase 3)
- GRAMD2B (GRAM domain containing 2B)
- GTSF1 (gametocyte specific factor 1)
- HS3ST1 (heparan sulfate-glucosamine 3-sulfotransferase 1)
- INHBB (inhibin subunit beta B)
- ITGB6 (integrin subunit beta 6)
- JUP (junction plakoglobin)
- KCTD12 (potassium channel tetramerization domain containing 12)
- KITLG (KIT ligand)
- KLHL13 (kelch like family member 13)
- KRT19 (keratin 19)
- KRT7 (keratin 7)
- KRT80 (keratin 80)
- KRTCAP3 (keratinocyte associated protein 3)
- LAMB3 (laminin subunit beta 3)
- LEMD1 (LEM domain containing 1)
- LLGL2 (LLGL scribble cell polarity complex component 2)
- LMTK3 (lemur tail kinase 3)
- LY6K (lymphocyte antigen 6 family member K)
- MACC1 (MET transcriptional regulator MACC1)
- MAL2 (mal, T cell differentiation protein 2)
- MAMDC2 (MAM domain containing 2)
- MARVELD2 (MARVEL domain containing 2)
- MB (myoglobin)
- MMP13 (matrix metallopeptidase 13)
- MPZL2 (myelin protein zero like 2)
- MST1R (macrophage stimulating 1 receptor)
- MYO1D (myosin ID)
- NAPRT (nicotinate phosphoribosyltransferase)
- NKX2-1 (NK2 homeobox 1)
- NPR3 (natriuretic peptide receptor 3)
- NRIP1 (nuclear receptor interacting protein 1)
- NXF2 (nuclear RNA export factor 2)
- NXF2B (nuclear RNA export factor 2B)
- OAS1 (2'-5'-oligoadenylate synthetase 1)
- OCIAD2 (OCIA domain containing 2)
- OVOL2 (ovo like zinc finger 2)
- PCDH20 (protocadherin 20)
- PCED1B (PC-esterase domain containing 1B)
- PKIB (cAMP-dependent protein kinase inhibitor beta)
- PLAU (plasminogen activator, urokinase)
- PLEKHA7 (pleckstrin homology domain containing A7)
- PRRG4 (proline rich and Gla domain 4)
- PRSS23 (serine protease 23)
- PTK6 (protein tyrosine kinase 6)
- RAB25 (RAB25, member RAS oncogene family)
- RAB38 (RAB38, member RAS oncogene family)
- S100A2 (S100 calcium binding protein A2)
- SAMD12 (sterile alpha motif domain containing 12)
- SCEL (sciellin)
- SDR16C5 (short chain dehydrogenase/reductase family 16C member 5)
- SERPINB5 (serpin family B member 5)
- SFN (stratifin)
- SHROOM3 (shroom family member 3)
- SLAIN1 (SLAIN family member 1)
- SLC16A14 (solute carrier family 16 member 14)
- SLC1A1 (solute carrier family 1 member 1)
- SLFN11 (schlafen family member 11)
- SLFN13 (schlafen family member 13)
- SPINT1 (serine peptidase inhibitor, Kunitz type 1)
- SPP1 (secreted phosphoprotein 1)
- ST14 (ST14 transmembrane serine protease matriptase)
- SYNGR3 (synaptogyrin 3)
- SYTL1 (synaptotagmin like 1)
- TACSTD2 (tumor associated calcium signal transducer 2)
- TMEM154 (transmembrane protein 154)
- TMPRSS4 (transmembrane serine protease 4)
- TSPAN1 (tetraspanin 1)
- TTC9 (tetratricopeptide repeat domain 9)
- VAV3 (vav guanine nucleotide exchange factor 3)

Gene list: PMC3040305-10585 2010 9367 MOESM1 ESM.xls-Suppl Table S3 - TranscriptVenn-HC Down
Study: PMC3040305
